Organism: Homo sapiens
Source: Harmonizome dataset HuBMAP ASCT+B Augmented with RNA-seq Coexpression
Set type: cell type
Association: gene-cell type associations from curated genetic association studies
Measurement: association by various assays and literature curation

Genes (9):
- CAVIN2 (caveolae associated protein 2)
- CLEC1B (C-type lectin domain family 1 member B)
- FCGR2C (Fc gamma receptor IIc (gene/pseudogene))
- GP9 (glycoprotein IX platelet)
- ITGA2B (integrin subunit alpha 2b)
- ITGB3 (integrin subunit beta 3)
- LAT (linker for activation of T cells)
- PF4 (platelet factor 4)
- PPBP (pro-platelet basic protein)

Gene set: Bone marrow_CT2_Megakaryocyte
